CHEK1
Homo sapiens, Harmonizome dataset PhosphoSitePlus Substrates of Kinases

checkpoint kinase 1. The protein encoded by this gene belongs to the Ser/Thr protein kinase family. It is required for checkpoint mediated cell cycle arrest in response to DNA damage or the presence of unreplicated DNA. This protein acts to integrate signals from ATM and ATR, two cell cycle proteins involved in DNA damage responses, that also associate with chromatin in meiotic prophase I. Phosphorylation of CDC25A protein phosphatase by this protein is required for cells to delay cell cycle progression in response to double-strand DNA breaks. Several alternatively spliced transcript variants have been found for this gene. [provided by RefSeq, Oct 2011] (NCBI Entrez Gene Database, 1111)

Link: http://www.ncbi.nlm.nih.gov/gene/1111
Set type: kinase
Association: substrate-kinase associations from low-throughput or high-throughput phosphoproteomics data
Measurement: association by data aggregation

Genes (142):
ADD1 ADD2 ADD3 ANKRD12 ARHGEF2 AURKB BAZ1A BLM BUD13 CAAP1 CAMSAP2 CCDC6 CDC25A CDC25B CDC25C CDK1 CDK13 CDKN1A CDKN1C CEP170B CHD7 CHEK1 CHTOP CLK3 CLSPN
CSNK2B CTR9 CTTN CWC25 DDX19A DDX19B DDX24 DRG2 E2F3 E2F6 EBNA1BP2 EML3 EPRS1 ERRFI1 FANCD2 FANCE FEN1 FYTTD1 GOLGA4 GTF3C1 H3-3A H3C1 HDLBP HIVEP1 HNRNPA2B1
HNRNPM IDI1 INF2 ING1 KIFC1 KPNA1 KPNA2 LAMC1 LATS2 LIG1 LMNA LMO7 MAD2L1 MAP2K1 MAP2K2 MAP4 MAPT MATR3 MCM3 MCM5 MDC1 MDM4 MED1 MINK1 MKI67
MYBBP1A MYCBP2 NCBP3 NEK11 NFKB1 NHS NUP153 OGT OSBPL11 PHF2 PHF8 PLRG1 POLDIP3 POP4 PPME1 PPP2R5D PROSER2 PRPF3 PRR5 PRRC2B PRRC2C RACGAP1 RALY RANBP2 RASSF1
RAVER1 RB1 RBM14 RBM26 RBM42 RIF1 RPL13 RPL19 RRP12 SCAF11 SENP2 SEPTIN7 SETMAR SIN3A SLTM SNCB SPEN SRRM2 SSBP1 STK4 SYK TBC1D4 TFDP1 TICRR TLK1
TLK2 TNK1 TP53 TP53BP1 TP73 TRIM28 TRIP12 UIMC1 WIZ XRCC6 YBX1 YBX2 YBX3 ZBTB11 ZC3HC1 ZNF395 ZNF638
